Gene list: PMC7689163-mmc4.xlsx-Cluster1vs2-HNF4A NS HNF4A
Species: Homo sapiens
Database: Enrichr library Rummagene transcription factors
Study: PMC7689163
Set type: gene sets mined from supplementary tables of open-access papers
Resource: https://rummagene.com/

Genes (87):
ZC3H10, SERTAD3, BCS1L, CHRNB2, CYP4F3, PTK2, BCL6, DNAJB4, SUPT16H, BCKDHA, LRSAM1, BACE1, USPL1, MTTP, PSMC4, HIRIP3, SAP30BP, NSA2, DPM1, FAM216A, CDC42EP3, SAMHD1, NPM1, GSTM4, FURIN,
LYRM4, IL11RA, DDX18, STAMBP, HPS6, FEN1, PSMB5, NOC3L, UTP3, DYNC2LI1, NDUFS1, HTRA2, AHSA1, CRIPT, VMP1, RABEPK, STX17, MLH1, MRPS15, G6PD, KBTBD7, FH, SSBP1, DUSP19, PROM1,
EIF1AD, PDCD10, AVPI1, COA4, ANAPC10, NUAK2, ETFDH, PNPO, GUCY2C, EDEM3, UCHL3, MTHFD1, CAP1, PEF1, CROT, TBC1D15, PRKAB1, THOC3, AMACR, OTUD6B, DIP2A, BTG1, FOXRED1, RBM28, RSL24D1,
PSMA2, KCNJ12, ALCAM, ERLIN1, PELO, USP36, KCNJ18, LIMS1, FARSB, POFUT4, ABHD10, SMC2
